GO term: nucleoside triphosphate diphosphatase activity
Species: Candida albicans SC5314
Database: Gene Ontology annotations
Description: Catalysis of the reaction: a nucleoside triphosphate + H2O = a nucleotide + H+ + diphosphate.
Identifier: GO:0047429
Synonyms: nucleoside-triphosphate diphosphatase activity; nucleoside-triphosphate diphosphohydrolase activity; nucleoside-triphosphate pyrophosphatase activity
Parent terms: is a pyrophosphatase activity
Child terms with annotated genes: dUTP diphosphatase activity (1); dITP diphosphatase activity (1); ITP diphosphatase activity (1); XTP diphosphatase activity (1)
Aspect: molecular function
Evidence codes: IBA biological aspect of ancestor; IEA electronic annotation

Genes annotated directly (3):
- CAALFM_C405980CA (nucleotide diphosphatase/phosphodiesterase): enables, IBA
- CAALFM_C700680WA (nucleotide diphosphatase): enables, IEA; IBA
- HAM1 (nucleoside triphosphate pyrophosphohydrolase): enables, IEA

Further genes annotated to more specific terms (1):
DUT1
